GO term: cellular response to temperature stimulus
Species: Homo sapiens
Database: Gene Ontology annotations
Description: Any process that results in a change in state or activity of a cell (in terms of movement, secretion, enzyme production, gene expression, etc.) as a result of a temperature stimulus.
Identifier: GO:0071502
Synonyms: cellular response to thermal stimulus
Parent terms: is a response to temperature stimulus
Aspect: biological process
Evidence codes: IEA electronic annotation; ISS sequence or structural similarity

Genes annotated directly (2):
- KCNK4 (potassium two pore domain channel subfamily K member 4): involved in, ISS; IEA
- TRPM2 (transient receptor potential cation channel subfamily M member 2): involved in, ISS; IEA
